Organism: Homo sapiens
Source: Harmonizome dataset DISEASES Text-mining Gene-Disease Association Evidence Scores
Set type: disease
Association: gene-disease associations from automated text-mining of biomedical literature
Measurement: association by text-mining

Genes (52):
CD79A, POLR3D, C4A, MEFV, PRTN3, HSP90AA1, CD1E, PNN, C3, NLRP7, ATR, DPAGT1, PIGN, MASP1, CFAP74, TINF2, GNS, ACRV1, HLA-DRB4, ESCO2, KRT83, TNF, LGALS9, ICAM1, LGALS3BP,
MPO, CFHR1, ICAM2, CR2, ACE, MVK, CCL5, CYP21A2, CXCL16, CRP, C5AR1, ALB, FGFR4, CD4, ICAM3, NDUFS3, MBL2, SAA2, CX3CL1, ILK, PTGIR, ITGB2, SCGB1A1, IL1RN, IGFBP3,
PRSS1, SELP

Gene set: hypersensitivity vasculitis
